Organism: Mus musculus
Source: Gene Ontology annotations
Aspect: cellular component
Evidence codes: IDA direct assay; ISO sequence orthology

Genes annotated directly (2):
- Tpx2 (TPX2, microtubule-associated): located in, ISO
- Map9 (microtubule-associated protein 9): located in, IDA (existence starts and ends during mitotic anaphase) PMID:18782428; IDA (existence starts and ends during mitotic telophase) PMID:18782428

Further genes annotated to more specific terms (10):
Mapre1 Mapre3 Dynlt3 Numa1 Misp Pafah1b1 Kif18b Ccsap Fam161a Kif18a

GO term: aster
An array of microtubules emanating from a spindle pole MTOC that do not connect to kinetochores.
Identifier: GO:0005818
Parent terms: is a intracellular membraneless organelle; is a supramolecular complex; part of spindle
Child terms with annotated genes: astral microtubule (11)
